RNF121 (Homo sapiens): relations recorded in curated interaction databases

RNF121 interacts with ARL10 (BioGRID) [PMID 35844135]; BSCL2 (BioGRID) [PMID 33961781]; CACNG6 (BioGRID) [PMID 33961781]; CFTR (IntAct) [PMID 36012204]; EDEM1 (BioGRID) [PMID 32423001]; ESR1 (IntAct/BioGRID) [PMID 31527615]; FBXO7 (BioGRID) [PMID 27503909]; HNRNPH1 (BioGRID) [PMID 26760575]; LPAR1 (IntAct/BioGRID) [PMID 28514442]; NFKBIA (BioGRID) [PMID 25388546]; PDE2A (BioGRID) [PMID 33087821]; PIGU (BioGRID) [PMID 35165458]; RAB7A (BioGRID) [PMID 34432599]; TRIM25 (BioGRID) [PMID 29117863].